Organism: Homo sapiens
Source: Harmonizome dataset HuGE Navigator Gene-Phenotype Associations
Set type: phenotype
Association: gene-phenotype associations by automated GWAS curation
Measurement: genetic association by text-mining

Genes (52):
- GH1 (growth hormone 1)
- ERCC5 (ERCC excision repair 5, endonuclease)
- DNAI7 (dynein axonemal intermediate chain 7)
- KIT (KIT proto-oncogene, receptor tyrosine kinase)
- CYP21A2 (cytochrome P450 family 21 subfamily A member 2)
- ERCC2 (ERCC excision repair 2, TFIIH core complex helicase subunit)
- HDAC3 (histone deacetylase 3)
- ACVRL1 (activin A receptor like type 1)
- NOD2 (nucleotide binding oligomerization domain containing 2)
- CACNA1D (calcium voltage-gated channel subunit alpha1 D)
- DIRAS3 (DIRAS family GTPase 3)
- IGFBP3 (insulin like growth factor binding protein 3)
- AKT1 (AKT serine/threonine kinase 1)
- HLA-B (major histocompatibility complex, class I, B)
- TRPM7 (transient receptor potential cation channel subfamily M member 7)
- MMP3 (matrix metallopeptidase 3)
- PTEN (phosphatase and tensin homolog)
- MMP1 (matrix metallopeptidase 1)
- HLA-DRB1 (major histocompatibility complex, class II, DR beta 1)
- ATP2B3 (ATPase plasma membrane Ca2+ transporting 3)
- IRAG2 (inositol 1,4,5-triphosphate receptor associated 2)
- BRCA2 (BRCA2 DNA repair associated)
- PTGIR (prostaglandin I2 receptor)
- EPHX1 (epoxide hydrolase 1)
- KRAS (KRas proto-oncogene, GTPase)
- IGF1 (insulin like growth factor 1)
- AR (androgen receptor)
- LEP (leptin)
- ESR1 (estrogen receptor 1)
- MTHFR (methylenetetrahydrofolate reductase)
- BRAF (B-Raf proto-oncogene, serine/threonine kinase)
- TGFB1 (transforming growth factor beta 1)
- IGF1R (insulin like growth factor 1 receptor)
- HLA-A (major histocompatibility complex, class I, A)
- STK11 (serine/threonine kinase 11)
- APC (APC regulator of Wnt signaling pathway)
- SDHD (succinate dehydrogenase complex subunit D)
- KCNJ5 (potassium inwardly rectifying channel subfamily J member 5)
- ACE (angiotensin I converting enzyme)
- PRKN (parkin RBR E3 ubiquitin protein ligase)
- MGMT (O-6-methylguanine-DNA methyltransferase)
- SLC6A4 (solute carrier family 6 member 4)
- TYMS (thymidylate synthetase)
- BRCA1 (BRCA1 DNA repair associated)
- CTNNB1 (catenin beta 1)
- HLA-DQB1 (major histocompatibility complex, class II, DQ beta 1)
- HLA-DQA1 (major histocompatibility complex, class II, DQ alpha 1)
- JAK2 (Janus kinase 2)
- PIK3CA (phosphatidylinositol-4,5-bisphosphate 3-kinase catalytic subunit alpha)
- RET (ret proto-oncogene)
- ATP1A1 (ATPase Na+/K+ transporting subunit alpha 1)
- CYP19A1 (cytochrome P450 family 19 subfamily A member 1)

Set: Hyperplasia
An abnormal increase in the number of cells in an organ or a tissue with consequent enlargement.. An abnormal increase in the number of (otherwise normal) cells in an organ or a tissue with consequent enlargement. (Experimental Factor Ontology, EFO_0000536)
